Organism: Xenopus laevis
Source: Alliance of Genome Resources disease annotations
Evidence codes: IEA electronic annotation

Associated genes (1):
- egr2.L (early growth response 2 L homeolog): implicated via orthology, IEA based on EGR2 (Hsa)

Disease: congenital hypomyelinating neuropathy 1
A congenital hypomyelinating neuropathy that has material basis in homozygous or heterozygous mutation in the EGR2 gene on chromosome 10q21.
Identifier: DOID:0110195
Synonyms: Charcot-Marie-Tooth disease, demyelinating, type 4E; Charcot-Marie-Tooth disease type 4E; Charcot-Marie-Tooth Neuropathy, Type 4e; CHN1; CMT4E; Hypomyelination, severe congenital
Parent terms: is a Charcot-Marie-Tooth disease type 4; is a autosomal dominant disease; is a autosomal recessive disease; is a congenital hypomyelinating neuropathy
